Organism: Homo sapiens
Source: Enrichr library Rare Diseases AutoRIF ARCHS4 Predictions
Set type: genes associated with a disease
Resource: https://amp.pharm.mssm.edu/geneshot/

Genes (200):
TRIP10, CEBPB, CD81, LGMN, PRODH2, TNFAIP2, SERPINA1, MAPKAPK2, XXBAC-BPG116M5.17, DOT1L, APOH, IER3, SIGLEC1, C2, GAK, ARL8A, GAS7, FGB, ABR, HPR, C1QA, NECTIN2, GAA, C4A, PSAP,
LAMP1, DNAJB2, PPP1R12C, CTSD, NR1H3, LRP1, ZC3H12A, APOC2, TOLLIP, FGA, PLAUR, CLCN7, EPHX1, RAB20, ARHGEF2, F2, ICAM1, LILRB5, RXRA, TAOK2, PIM3, ARHGEF11, ORM2, PPARD, PNPLA6,
GJB1, ITIH4, ABHD12, TMBIM1, TMEM127, TOM1, CFB, PLXND1, TNS3, TBC1D9B, AFM, PAH, C4BPA, ACSM5, AGT, NINJ1, LILRB2, CYP2C8, ANAPC2, PROC, C4B, PPP6R2, TP53INP2, APOC4-APOC2, C8A,
SIRPA, APOE, USF2, ABCD1, MAN2B1, IL1RN, FURIN, C1QC, GRN, SEC16B, RP5-966M1.6, SRC, MYO9B, SQOR, TMT1A, SLC15A3, SEMA6B, SPSB1, GLUD1, ARHGEF10L, ORM1, SLC66A2, SPHK1, GPR84, UPF1,
MBL2, MAT1A, F7, TPCN1, PLG, SBNO2, TJP2, CYP27A1, OGFR, PC, GRINA, ARHGAP31, METRNL, CTSB, TF, TICAM1, CD68, ATRN, AGXT, TMEM63B, PFKFB3, SERPIND1, SLCO2B1, CREG1, FTCD,
FTL, VSIG4, AMPD3, F11, APOA5, RASSF4, ALB, PDXK, ACSL1, RNF19B, ASGR2, TFE3, APOC1, INF2, TNIP1, AMBP, ITIH3, CPB2, GRAMD1A, POR, SELENOP, NAGLU, ITIH1, RAB35, EHD1,
NFKB2, MGAT1, CHMP4B, MMP19, ALDH4A1, BCL3, AGPAT3, STAB1, WBP2, PLD3, RAB7B, CYP2C9, SDS, OSGIN1, UNC93B1, FGL1, CCR5, RAB5C, INSIG1, LILRB4, FCGRT, WDR81, ALDH2, FLVCR2, SDF4,
SLC2A2, SLC38A3, C3, F9, PXDC1, EMILIN2, PLEKHM2, SLC2A6, CFHR5, RNASE1, RALGDS, CD163, C8B, MST1, MINK1, ACP2, CLPTM1, PCYT2, AGAP3, CTSZ, SERPINF2, EPOP, DPYS, NUCB1, SLC22A1

Gene list: Cerebral palsy athetoid
